Organism: Homo sapiens
Source: PanelApp Australia gene panels (green: diagnostic grade; amber: borderline; red: low evidence)

Genes on the panel (139):
- INPP5E (inositol polyphosphate-5-phosphatase E): green, (biallelic)
- CTNNB1 (catenin beta 1): green, (monoallelic; Neurodevelopmental disorder with spastic diplegia and visual defects, MIM# 615075) PMID:33350591
- JAG1 (jagged canonical Notch ligand 1): green, (unknown)
- TMEM237 (transmembrane protein 237): green, (biallelic)
- MT-TW (mitochondrially encoded tRNA tryptophan): green, (mitochondrial; Mitochondrial disease (MONDO:0044970), MT-TW-related) PMID:7695240 PMID:9266739
- MAN2B1 (mannosidase alpha class 2B member 1): green, (biallelic; Mannosidosis, alpha-, types I and II, MIM#	248500) PMID:29859105
- KIF11 (kinesin family member 11): green, (monoallelic; Microcephaly with or without chorioretinopathy, lymphoedema, or mental retardation, MIM# 152950; MONDO:0007918) PMID:22284827 PMID:25115524
- OFD1 (OFD1 centriole and centriolar satellite protein): green, (x-linked; Retinitis pigmentosa 23, 300424; Orofaciodigital syndrome I, 311200Simpson-Golabi-Behmel syndrome, type 2, 300209)
- CEP76 (centrosomal protein 76): green, (biallelic; complex neurodevelopmental disorder MONDO:0100038; Joubert syndrome)
- PEX7 (peroxisomal biogenesis factor 7): green, (biallelic; Refsum disease)
- ERCC6 (ERCC excision repair 6, chromatin remodeling factor): green, (biallelic; Cockayne syndrome, type B MIM#133540) PMID:26204423
- DSCAM (DS cell adhesion molecule): green, (biallelic; Neurodevelopmental disorder (MONDO:0700092), DSCAM-related) PMID:42063257 PMID:28600779
- ACO2 (aconitase 2): green, (biallelic; Infantile cerebellar-retinal degeneration, MIM#614559) PMID:22405087 PMID:25351951
- RNU4ATAC (RNA, U4atac small nuclear): green, (biallelic; Roifman syndrome, MIM#	616651; Lowry-Wood syndrome, MIM#	226960) PMID:2801768 PMID:29265708
- CNNM4 (cyclin and CBS domain divalent metal cation transport mediator 4): green, (biallelic; Jalili syndrome MIM#217080) PMID:30705057
- PEX26 (peroxisomal biogenesis factor 26): amber, (biallelic; Peroxisome biogenesis disorder 7A (Zellweger) MIM#614872; Peroxisome biogenesis disorder 7B MIM#614873) PMID:28944237
- STN1 (STN1 subunit of CST complex): green, (biallelic; Cerebroretinal microangiopathy with calcification and cysts 2, MIM#617341) PMID:27432940 PMID:32627942
- SDCCAG8 (SHH signaling and ciliogenesis regulator SDCCAG8): green, (biallelic; Bardet-Biedl syndrome 16, MIM# 615993; MONDO:0014444) PMID:20835237 PMID:22626039
- CC2D2A (coiled-coil and C2 domain containing 2A): green, (biallelic; COACH syndrome, MIM#216360; Joubert syndrome 9, MIM#612285) PMID:22241855 PMID:27081510
- CLN3 (CLN3 lysosomal/endosomal transmembrane protein, battenin): green, (biallelic; Juvenile neuronal ceroid lipofuscinosis; Retinitis pigmentosa)
- ADIPOR1 (adiponectin receptor 1): amber, (both monoallelic and biallelic; syndromic retinitis pigmentosa; non-syndromic autosomal dominant retinitis pigmentosa) PMID:27655171 PMID:26662040
- ACBD5 (acyl-CoA binding domain containing 5): green, (biallelic; Retinal dystrophy with leukodystrophy (MIM#618863)) PMID:23105016 PMID:27799409
- MMACHC (metabolism of cobalamin associated C): green, (biallelic; Methylmalonic aciduria and homocystinuria, cblC type	MIM#277400) PMID:28481040
- SCAPER (S-phase cyclin A associated protein in the ER): green, (biallelic; Intellectual developmental disorder and retinitis pigmentosa MIM#618195) PMID:28794130
- MFSD8 (major facilitator superfamily domain containing 8): green, (biallelic; Ceroid lipofuscinosis, neuronal, 7 OMIM #610951)
- PPT1 (palmitoyl-protein thioesterase 1): green, (biallelic; Ceroid lipofuscinosis, neuronal, 1, MIM#256730)
- EXOSC2 (exosome component 2): amber, (biallelic; Short stature, hearing loss, retinitis pigmentosa, and distinctive facies, MIM# 617763) PMID:26843489 PMID:31628467
- MPDZ (multiple PDZ domain crumbs cell polarity complex component): amber, (biallelic; hydrocephalus, congenital, 2, with or without brain or eye anomalies MIM:615219) PMID:36594712 PMID:22159006
- ARL13B (ARF like GTPase 13B): green, (biallelic; Joubert syndrome 8 MIM#612291) PMID:18674751 PMID:30573647
- PAX2 (paired box 2): green, (monoallelic; Papillorenal syndrome, MIM# 120330)
- STX3 (syntaxin 3): green, (biallelic; Retinal dystrophy and microvillus inclusion disease, MIM#619446) PMID:24726755 PMID:29266534
- ADAMTS18 (ADAM metallopeptidase with thrombospondin type 1 motif 18): green, (biallelic; microcornea-myopic chorioretinal atrophy (MONDO:0014195))
- PANK2 (pantothenate kinase 2): green, (biallelic; pantothenate kinase-associated neurodegeneration MONDO:0009319) PMID:11479594 PMID:15911822
- ELOVL4 (ELOVL fatty acid elongase 4): red, (monoallelic; Macular dystrophy, autosomal dominant, chromosome 6-linked, 600110; Stargardt disease 3, 600110)
- PISD (phosphatidylserine decarboxylase): red, (biallelic; Liberfarb syndrome	MIM#618889) PMID:31263216
- ARMC9 (armadillo repeat containing 9): amber, (biallelic; Joubert syndrome 30 MIM#617622) PMID:28625504
- INVS (inversin): amber, (biallelic; Nephronophthisis 2, infantile, MIM#602088) PMID:16522655
- TOMM7 (translocase of outer mitochondrial membrane 7): green, (biallelic; Garg-Mishra progeroid syndrome, MIM# 620601) PMID:36299998 PMID:36282599
- CTC1 (CST telomere replication complex component 1): green, (biallelic; Cerebroretinal microangiopathy with calcifications and cysts MIM#612199) PMID:22267198
- RIMS2 (regulating synaptic membrane exocytosis 2): green, (biallelic; Cone-rod synaptic disorder syndrome, congenital nonprogressive, MIM# 618970) PMID:32470375
- RPGRIP1L (RPGRIP1 like): green, (biallelic; Meckel syndrome 5; Joubert syndrome 7)
- CTSD (cathepsin D): green, (biallelic; Ceroid lipofuscinosis, neuronal, 10, OMIM #610127)
- HGSNAT (heparan-alpha-glucosaminide N-acetyltransferase): green, (biallelic; Retinitis pigmentosa 73)
- TMEM107 (transmembrane protein 107): amber, (biallelic; Joubert syndrome 29 MIM#617562; Orofaciodigital syndrome XVI MIM#617563) PMID:26595381
- PLK4 (polo like kinase 4): green, (biallelic; Microcephaly and chorioretinopathy, autosomal recessive, 2, MIM# 616171) PMID:25344692 PMID:25320347
- GPATCH11 (G-patch domain containing 11): green, (biallelic; Neurodevelopmental disorder, MONDO:0700092, GPATCH11-related; Leber congenital amaurosis and developmental delay) PMID:39572588
- TRNT1 (tRNA nucleotidyl transferase 1): green, (biallelic; Retinitis pigmentosa and erythrocytic microcytosis, MIM# 616959; Sideroblastic anemia with B-cell immunodeficiency, periodic fevers, and developmental delay, MI) PMID:26494905 PMID:28390992
- NPHP1 (nephrocystin 1): green, (biallelic)
- DDX41 (DEAD-box helicase 41): green, (biallelic; Inherited retinal dystrophy, MONDO:0019118, DDX41-related) PMID:41646732
- PEX1 (peroxisomal biogenesis factor 1): green, (biallelic; Heimler syndrome 1, 234580)
- AIRE (autoimmune regulator): green, (both monoallelic and biallelic; Autoimmune polyendocrinopathy syndrome , type I, with or without reversible metaphyseal dysplasia, MIM#	240300) PMID:27606815
- LAMA1 (laminin subunit alpha 1): green, (biallelic; Poretti-Boltshauser syndrome, MIM# 615960)
- MT-TY (mitochondrially encoded tRNA tyrosine): green, (mitochondrial; Mitochondrial disease (MONDO:0044970), MT-TY-related) PMID:11071502 PMID:11756614
- AGPAT3 (1-acylglycerol-3-phosphate O-acyltransferase 3): amber, (biallelic; Neurodevelopmental disorder (MONDO#0700092), AGPAT3-related) PMID:37821758
- TREX1 (three prime repair exonuclease 1): green, (monoallelic; Vasculopathy, retinal, with cerebral leukodystrophy, MIM# 192315) PMID:17660820
- ALMS1 (ALMS1 centrosome and basal body associated protein): green, (biallelic; Alstrom syndrome)
- WFS1 (wolframin ER transmembrane glycoprotein): green, (unknown)
- AFG3L2 (AFG3 like matrix AAA peptidase subunit 2): red, (both monoallelic and biallelic; Spastic ataxia 5, autosomal recessive (MIM#614487); Spinocerebellar ataxia 28 (MIM#610246)) PMID:29181157 PMID:26539208
- MFN2 (mitofusin 2): amber, (both monoallelic and biallelic; Charcot-Marie-Tooth disease, axonal, type 2A2A, MIM# 609260; Charcot-Marie-Tooth disease, axonal, type 2A2B, MIM# 617087) PMID:30922813 PMID:28487236
- MSTO1 (misato mitochondrial distribution and morphology regulator 1): green, (biallelic; Myopathy, mitochondrial, and ataxia MIM#617675) PMID:29339779 PMID:28544275
- SCLT1 (sodium channel and clathrin linker 1): green, (biallelic; Bardet Biedl syndrome; Senior-Loken syndrome) PMID:32253632 PMID:30425282
- PEX2 (peroxisomal biogenesis factor 2): green, (biallelic)
- CLCN2 (chloride voltage-gated channel 2): green, (biallelic; Leukoencephalopathy with ataxia MIM#	615651) PMID:36964785
- OPA3 (outer mitochondrial membrane lipid metabolism regulator OPA3): green, (monoallelic; Autosomal Dominant Optic Atrophy)
- MT-TS2 (mitochondrially encoded tRNA serine 2 (AGU/C)): green, (mitochondrial; Mitochondrial disease (MONDO:0044970), MT-TS2-related) PMID:9792552 PMID:10090882
- FLVCR1 (FLVCR choline and heme transporter 1): green, (biallelic; Ataxia, posterior column, with retinitis pigmentosa, 609033)
- HACE1 (HECT domain and ankyrin repeat containing E3 ubiquitin protein ligase 1): amber, (biallelic; Spastic paraplegia and psychomotor retardation with or without seizures MIM#616756) PMID:26424145
- TMEM231 (transmembrane protein 231): green, (biallelic; Joubert syndrome 20 MIM#614970) PMID:23012439 PMID:27449316
- TPP1 (tripeptidyl peptidase 1): green, (biallelic; Ceroid lipofuscinosis, neuronal, 2, OMIM #204500)
- PHYH (phytanoyl-CoA 2-hydroxylase): green, (biallelic; Refsum disease)
- TMEM216 (transmembrane protein 216): green, (biallelic; Joubert syndrome 2, MIM# 608091) PMID:32687549 PMID:20512146
- MT-TT (mitochondrially encoded tRNA threonine): green, (mitochondrial; Mitochondrial disease (MONDO:0044970), MT-TT-related) PMID:32083134 PMID:8769114
- ZFYVE26 (zinc finger FYVE-type containing 26): green, (biallelic; Spastic paraplegia 15, autosomal recessive MIM#270700) PMID:31385551 PMID:18394578
- VCAN (versican): green, (monoallelic; Wagner Syndrome)
- TUBGCP4 (tubulin gamma complex component 4): green, (biallelic; Microcephaly and chorioretinopathy, autosomal recessive, 3, MIM# 616335) PMID:25817018 PMID:32270730
- HARS1 (histidyl-tRNA synthetase 1): red, (biallelic; Usher syndrome type 3B)
- HCCS (holocytochrome c synthase): green, (other; Linear skin defects with multiple congenital anomalies 1, MIM#	309801)
- CLN6 (CLN6 transmembrane ER protein): green, (biallelic; Ceroid lipofuscinosis, neuronal, 6 OMIM #601780)
- GRN (granulin precursor): green, (biallelic; Ceroid lipofuscinosis, neuronal, 11, OMIM #614706) PMID:31855245 PMID:28404863
- MTTP (microsomal triglyceride transfer protein): green, (biallelic; Abetalipoproteinemia, MIM# 200100)
- POLA2 (DNA polymerase alpha 2, accessory subunit): green, (biallelic; Telomere biology syndrome MONDO:0100137) PMID:39616267
- IFT140 (intraflagellar transport 140): green, (biallelic; Retinitis pigmentosa 80)
- IFT81 (intraflagellar transport 81): amber, (biallelic; Short-rib thoracic dysplasia 19 with or without polydactyly, MIM# 617895) PMID:28460050 PMID:26275418
- CSPP1 (centrosome and spindle pole associated protein 1): green, (biallelic; Genetic Retinal Degeneration Conditions; Joubert syndrome 21)
- ALPK1 (alpha kinase 1): green, (monoallelic; Retinal dystrophy, optic nerve edema, splenomegaly, anhidrosis, and migraine headache (ROSAH) syndrome, MIM#614979) PMID:30967659 PMID:31939038
- IFT54 (intraflagellar transport 54): green, (biallelic; Senior-Loken syndrome 9, MIM# 616629; MONDO:0014712) PMID:26487268 PMID:18364699
- WDR19 (WD repeat domain 19): green, (biallelic)
- TMEM218 (transmembrane protein 218): green, (biallelic; Joubert syndrome 39, MIM#619562; retinal dystrophy) PMID:33791682 PMID:25161209
- TTPA (alpha tocopherol transfer protein): green, (unknown)
- COL2A1 (collagen type II alpha 1 chain): green, (monoallelic; Stickler syndrome, type I)
- CLN5 (CLN5 lysosomal BMP synthase): green, (biallelic; Ceroid lipofuscinosis, neuronal, 5 OMIM #256731)
- TUBB4B (tubulin beta 4B class IVb): green, (monoallelic; Leber congenital amaurosis with early-onset deafness	MIM#617879; Primary ciliary dyskinesia, MONDO:0016575, TUBB4B-related) PMID:29198720
- POC1B (POC1 centriolar protein B): green, (biallelic; Cone-rod dystrophy 20, 615973)
- IKBKG (inhibitor of nuclear factor kappa B kinase regulatory subunit gamma): green, (other; Incontinentia pigmenti, MIM#	308300)
- CDK9 (cyclin dependent kinase 9): green, (biallelic; multiple congenital anomalies/dysmorphic syndrome-variable intellectual disability syndrome MONDO:0015160; CHARGE-like syndrome with retinal dystrophy) PMID:40954203 PMID:33640901
- PPP2R3C (protein phosphatase 2 regulatory subunit B''gamma): green, (biallelic; Gonadal dysgenesis, dysmorphic facies, retinal dystrophy, and myopathy, OMIM # 618419) PMID:30893644 PMID:34714774
- TUB (TUB bipartite transcription factor): amber, (biallelic; Retinal dystrophy and obesity, MIM# 616188) PMID:24375934 PMID:28852204
- NPHP4 (nephrocystin 4): green, (biallelic)
- CYP2U1 (cytochrome P450 family 2 subfamily U member 1): green, (biallelic; Spastic paraplegia 56, autosomal recessive, OMIM:615030) PMID:23176821 PMID:26914923
- CTSF (cathepsin F): green, (biallelic; Ceroid lipofuscinosis, neuronal, 13, Kufs type OMIM #615362)
- HBS1L (HBS1 like translational GTPase): amber, (biallelic; Retinal disorder MONDO:0005283) PMID:38966981 PMID:24288412
- ARL2BP (ARF like GTPase 2 binding protein): green, (biallelic; Retinitis pigmentosa 82 with or without situs inversus, MIM#	615434) PMID:23849777 PMID:31425546
- MKS1 (MKS transition zone complex subunit 1): green, (biallelic)
- PNPLA6 (patatin like domain 6, lysophospholipase): green, (biallelic; Retinal dystrophy-ataxia-pituitary hormone abnormality-hypogonadism syndrome MONDO:0100155) PMID:24355708 PMID:25033069
- RDH11 (retinol dehydrogenase 11): green, (biallelic; Retinal dystrophy, juvenile cataracts, and short stature syndrome, MIM# 616108) PMID:24916380 PMID:15634683
- AHI1 (Abelson helper integration site 1): green, (biallelic; Joubert syndrome 3, MIM# 608629) PMID:15322546 PMID:15467982
- IQCB1 (IQ motif containing B1): green, (biallelic; Leber congenital amaurosis; Senior-Loken syndrome 5, MIM# 609254) PMID:15723066 PMID:21220633
- LRP5 (LDL receptor related protein 5): green, (both monoallelic and biallelic; Exudative vitreoretinopathy 4)
- ERCC8 (ERCC excision repair 8, CSA ubiquitin ligase complex subunit): green, (biallelic; Cockayne syndrome, type A MIM#216400) PMID:26204423
- ZNF423 (zinc finger protein 423): red, (both monoallelic and biallelic; Joubert syndrome 19 (MIM#614844)) PMID:22863007 PMID:33531950
- MED12 (mediator complex subunit 12): green, (other; Hardikar syndrome, MIM# 301068)
- CEP164 (centrosomal protein 164): green, (biallelic)
- CEP290 (centrosomal protein 290): green, (biallelic; Meckel syndrome 4, 611134; Senior-Loken syndrome 6, 610189)
- PAK2 (p21 (RAC1) activated kinase 2): red, (monoallelic; Knobloch syndrome 2 MIM#618458)
- LRP2 (LDL receptor related protein 2): green, (biallelic; Donnai-Barrow syndrome MIM#222448) PMID:17632512
- MT-TR (mitochondrially encoded tRNA arginine): green, (mitochondrial; mitochondrial disease (MONDO:0044970), MT-TR-related) PMID:15286228 PMID:17588757
- ABHD12 (abhydrolase domain containing 12, lysophospholipase): green, (biallelic; Polyneuropathy, hearing loss, ataxia, retinitis pigmentosa, and cataract, MIM# 612674) PMID:20797687 PMID:24697911
- ABCC6 (ATP binding cassette subfamily C member 6): green, (biallelic; Pseudoxanthoma elasticum, MIM#264800)
- POC5 (POC5 centriolar protein): amber, (biallelic; retinitis pigmentosa; short stature) PMID:29272404
- CLN8 (CLN8 transmembrane ER and ERGIC protein): green, (biallelic; Ceroid lipofuscinosis, neuronal, 8 OMIM #600143)
- TIMM8A (translocase of inner mitochondrial membrane 8A): green, (unknown)
- TUBGCP6 (tubulin gamma complex component 6): green, (biallelic; Microcephaly and chorioretinopathy, autosomal recessive, 1, MIM# 251270) PMID:22279524 PMID:25344692
- INTS11 (integrator complex subunit 11): green, (biallelic; Neurodevelopmental disorder with motor and language delay, ocular defects, and brain abnormalities, MIM# 620428) PMID:37054711
- WDPCP (WD repeat containing planar cell polarity effector): green, (biallelic)
- MCOLN1 (mucolipin TRP cation channel 1): green, (biallelic; Mucolipidosis IV, MIM# 252650; MONDO:0009653) PMID:17239335 PMID:25156245
- LRRC32 (leucine rich repeat containing 32): amber, (biallelic; Cleft palate, proliferative retinopathy, and developmental delay (CPPRDD) syndrome, MIM# 619074) PMID:30976112 PMID:41041957
- GNPTG (N-acetylglucosamine-1-phosphate transferase subunit gamma): green, (biallelic; Mucolipidosis III gamma; Genetic Retinal Degeneration Conditions)
- PRPS1 (phosphoribosyl pyrophosphate synthetase 1): green, (x-linked)
- COL11A1 (collagen type XI alpha 1 chain): green, (monoallelic; Stickler syndrome, type II, MIM#604841)
- DTHD1 (death domain containing 1): red, (biallelic; Leber congenital amaurosis with muscle dystrophy) PMID:23105016
- MORC2 (MORC family CW-type zinc finger 2): green, (monoallelic; Developmental delay, impaired growth, dysmorphic facies, and axonal neuropathy, MIM# 619090) PMID:32693025
- VPS13B (vacuolar protein sorting 13 homolog B): green, (biallelic; Cohen syndrome MIM#216550) PMID:31580008 PMID:24334764
- SRD5A3 (steroid 5 alpha-reductase 3): green, (biallelic; Congenital disorder of glycosylation, type Iq	MIM#612379) PMID:31638560
- TINF2 (TERF1 interacting nuclear factor 2): green, (monoallelic; Revesz syndrome, 268130) PMID:18252230 PMID:21477109
- SLC25A46 (solute carrier family 25 member 46): green, (unknown)
- NPHP3 (nephrocystin 3): green, (biallelic)
- HMX1 (H6 family homeobox 1): green, (biallelic; Oculoauricular syndrome, MIM#612109) PMID:18423520 PMID:25574057
- ARL3 (ARF like GTPase 3): green, (biallelic; Joubert syndrome 35 MIM#618161) PMID:30269812 PMID:16565502
- PCYT1A (phosphate cytidylyltransferase 1A, choline): green, (biallelic; Spondylometaphyseal dysplasia with cone-rod dystrophy, 608940) PMID:24387990 PMID:24387991

Panel: Syndromic Retinopathy
This panel contains genes that cause retinopathy with at least one other consistent extra-ocular feature, forming a syndrome. The panel does NOT include the Bardet-Biedl syndrome, Stickler syndrome, and Usher syndrome genes, which have their own panels and are part of the Retinal Disorders Superpanel. Consider using the panel Retinal Disorders Superpanel when ophthalmological findings are not specific for a sub-group of disorders, particularly in individuals early in the diagnostic trajectory or if a dual diagnosis is a possibility.
Parent terms: is a Ophthalmological disorders
